Organism: Homo sapiens
Source: GTRD 20.06 (part 5 of 13)
Method: at least one ChIP-seq meta-cluster of the factor in the promoter, -1000 to +100 bp from the transcription start site

Bound genes, continued:
ENSG00000231470 ENSG00000231471 ENSG00000231503 ENSG00000231510 ENSG00000231513 ENSG00000231516 ENSG00000231525 ENSG00000231529 ENSG00000231541 ENSG00000231544 ENSG00000231547 ENSG00000231564 ENSG00000231566 ENSG00000231569 ENSG00000231584 ENSG00000231588 ENSG00000231593 ENSG00000231600 ENSG00000231613 ENSG00000231622 ENSG00000231643 ENSG00000231648 ENSG00000231650 ENSG00000231655 ENSG00000231699
ENSG00000231700 ENSG00000231702 ENSG00000231703 ENSG00000231707 ENSG00000231715 ENSG00000231723 ENSG00000231726 ENSG00000231739 ENSG00000231743 ENSG00000231744 ENSG00000231747 ENSG00000231762 ENSG00000231770 ENSG00000231793 ENSG00000231799 ENSG00000231802 ENSG00000231808 ENSG00000231822 ENSG00000231827 ENSG00000231837 ENSG00000231840 ENSG00000231855 ENSG00000231856 ENSG00000231878 ENSG00000231881
ENSG00000231884 ENSG00000231888 ENSG00000231894 ENSG00000231906 ENSG00000231909 ENSG00000231916 ENSG00000231920 ENSG00000231923 ENSG00000231933 ENSG00000231956 ENSG00000231961 ENSG00000231976 ENSG00000231978 ENSG00000231991 ENSG00000231996 ENSG00000232022 ENSG00000232044 ENSG00000232046 ENSG00000232057 ENSG00000232059 ENSG00000232065 ENSG00000232073 ENSG00000232081 ENSG00000232090 ENSG00000232096
ENSG00000232098 ENSG00000232101 ENSG00000232104 ENSG00000232114 ENSG00000232115 ENSG00000232118 ENSG00000232121 ENSG00000232144 ENSG00000232161 ENSG00000232167 ENSG00000232174 ENSG00000232185 ENSG00000232200 ENSG00000232202 ENSG00000232203 ENSG00000232208 ENSG00000232212 ENSG00000232229 ENSG00000232230 ENSG00000232238 ENSG00000232265 ENSG00000232273 ENSG00000232298 ENSG00000232305 ENSG00000232320
ENSG00000232332 ENSG00000232342 ENSG00000232354 ENSG00000232362 ENSG00000232380 ENSG00000232389 ENSG00000232406 ENSG00000232412 ENSG00000232454 ENSG00000232455 ENSG00000232460 ENSG00000232467 ENSG00000232480 ENSG00000232487 ENSG00000232489 ENSG00000232491 ENSG00000232497 ENSG00000232502 ENSG00000232504 ENSG00000232508 ENSG00000232515 ENSG00000232518 ENSG00000232528 ENSG00000232535 ENSG00000232542
ENSG00000232546 ENSG00000232553 ENSG00000232554 ENSG00000232559 ENSG00000232599 ENSG00000232603 ENSG00000232605 ENSG00000232608 ENSG00000232610 ENSG00000232622 ENSG00000232624 ENSG00000232627 ENSG00000232633 ENSG00000232644 ENSG00000232663 ENSG00000232675 ENSG00000232687 ENSG00000232698 ENSG00000232701 ENSG00000232702 ENSG00000232709 ENSG00000232725 ENSG00000232727 ENSG00000232734 ENSG00000232736
ENSG00000232739 ENSG00000232750 ENSG00000232756 ENSG00000232768 ENSG00000232783 ENSG00000232786 ENSG00000232788 ENSG00000232789 ENSG00000232793 ENSG00000232799 ENSG00000232807 ENSG00000232813 ENSG00000232823 ENSG00000232824 ENSG00000232830 ENSG00000232834 ENSG00000232848 ENSG00000232857 ENSG00000232874 ENSG00000232875 ENSG00000232879 ENSG00000232885 ENSG00000232887 ENSG00000232896 ENSG00000232897
ENSG00000232901 ENSG00000232903 ENSG00000232908 ENSG00000232909 ENSG00000232912 ENSG00000232916 ENSG00000232917 ENSG00000232925 ENSG00000232943 ENSG00000232946 ENSG00000232947 ENSG00000232951 ENSG00000232963 ENSG00000232970 ENSG00000232983 ENSG00000233008 ENSG00000233010 ENSG00000233018 ENSG00000233020 ENSG00000233021 ENSG00000233036 ENSG00000233038 ENSG00000233044 ENSG00000233047 ENSG00000233058
ENSG00000233070 ENSG00000233073 ENSG00000233081 ENSG00000233098 ENSG00000233099 ENSG00000233108 ENSG00000233109 ENSG00000233117 ENSG00000233118 ENSG00000233124 ENSG00000233133 ENSG00000233155 ENSG00000233170 ENSG00000233183 ENSG00000233189 ENSG00000233200 ENSG00000233203 ENSG00000233211 ENSG00000233216 ENSG00000233225 ENSG00000233229 ENSG00000233235 ENSG00000233236 ENSG00000233246 ENSG00000233255
ENSG00000233259 ENSG00000233263 ENSG00000233264 ENSG00000233268 ENSG00000233304 ENSG00000233327 ENSG00000233328 ENSG00000233349 ENSG00000233352 ENSG00000233359 ENSG00000233367 ENSG00000233377 ENSG00000233396 ENSG00000233402 ENSG00000233405 ENSG00000233410 ENSG00000233419 ENSG00000233437 ENSG00000233438 ENSG00000233455 ENSG00000233456 ENSG00000233467 ENSG00000233480 ENSG00000233482 ENSG00000233483
ENSG00000233487 ENSG00000233509 ENSG00000233511 ENSG00000233516 ENSG00000233526 ENSG00000233528 ENSG00000233529 ENSG00000233531 ENSG00000233537 ENSG00000233541 ENSG00000233547 ENSG00000233551 ENSG00000233578 ENSG00000233581 ENSG00000233583 ENSG00000233588 ENSG00000233590 ENSG00000233609 ENSG00000233613 ENSG00000233639 ENSG00000233643 ENSG00000233656 ENSG00000233661 ENSG00000233664 ENSG00000233665
ENSG00000233672 ENSG00000233683 ENSG00000233684 ENSG00000233695 ENSG00000233703 ENSG00000233708 ENSG00000233712 ENSG00000233716 ENSG00000233717 ENSG00000233720 ENSG00000233723 ENSG00000233727 ENSG00000233730 ENSG00000233737 ENSG00000233747 ENSG00000233751 ENSG00000233766 ENSG00000233778 ENSG00000233797 ENSG00000233805 ENSG00000233806 ENSG00000233821 ENSG00000233825 ENSG00000233827 ENSG00000233829
ENSG00000233830 ENSG00000233838 ENSG00000233846 ENSG00000233850 ENSG00000233851 ENSG00000233858 ENSG00000233860 ENSG00000233870 ENSG00000233871 ENSG00000233877 ENSG00000233885 ENSG00000233891 ENSG00000233908 ENSG00000233915 ENSG00000233933 ENSG00000233934 ENSG00000233937 ENSG00000233974 ENSG00000233975 ENSG00000233990 ENSG00000233998 ENSG00000234001 ENSG00000234008 ENSG00000234016 ENSG00000234020
ENSG00000234025 ENSG00000234026 ENSG00000234043 ENSG00000234060 ENSG00000234061 ENSG00000234062 ENSG00000234076 ENSG00000234087 ENSG00000234099 ENSG00000234108 ENSG00000234115 ENSG00000234121 ENSG00000234122 ENSG00000234142 ENSG00000234159 ENSG00000234168 ENSG00000234174 ENSG00000234177 ENSG00000234193 ENSG00000234233 ENSG00000234259 ENSG00000234261 ENSG00000234267 ENSG00000234272 ENSG00000234281
ENSG00000234304 ENSG00000234311 ENSG00000234315 ENSG00000234323 ENSG00000234332 ENSG00000234336 ENSG00000234337 ENSG00000234350 ENSG00000234352 ENSG00000234353 ENSG00000234354 ENSG00000234356 ENSG00000234382 ENSG00000234383 ENSG00000234397 ENSG00000234402 ENSG00000234406 ENSG00000234421 ENSG00000234445 ENSG00000234457 ENSG00000234478 ENSG00000234489 ENSG00000234494 ENSG00000234496 ENSG00000234500
ENSG00000234502 ENSG00000234509 ENSG00000234515 ENSG00000234518 ENSG00000234521 ENSG00000234534 ENSG00000234535 ENSG00000234548 ENSG00000234551 ENSG00000234556 ENSG00000234569 ENSG00000234571 ENSG00000234595 ENSG00000234604 ENSG00000234607 ENSG00000234614 ENSG00000234626 ENSG00000234629 ENSG00000234636 ENSG00000234645 ENSG00000234647 ENSG00000234658 ENSG00000234663 ENSG00000234678 ENSG00000234680
ENSG00000234683 ENSG00000234685 ENSG00000234688 ENSG00000234689 ENSG00000234690 ENSG00000234695 ENSG00000234699 ENSG00000234703 ENSG00000234709 ENSG00000234713 ENSG00000234717 ENSG00000234721 ENSG00000234748 ENSG00000234770 ENSG00000234771 ENSG00000234773 ENSG00000234775 ENSG00000234784 ENSG00000234800 ENSG00000234801 ENSG00000234811 ENSG00000234814 ENSG00000234816 ENSG00000234832 ENSG00000234871
ENSG00000234872 ENSG00000234877 ENSG00000234881 ENSG00000234896 ENSG00000234911 ENSG00000234922 ENSG00000234927 ENSG00000234928 ENSG00000234937 ENSG00000234961 ENSG00000234962 ENSG00000234967 ENSG00000234999 ENSG00000235010 ENSG00000235013 ENSG00000235020 ENSG00000235021 ENSG00000235028 ENSG00000235035 ENSG00000235036 ENSG00000235040 ENSG00000235042 ENSG00000235043 ENSG00000235058 ENSG00000235060
ENSG00000235079 ENSG00000235081 ENSG00000235083 ENSG00000235084 ENSG00000235090 ENSG00000235095 ENSG00000235101 ENSG00000235102 ENSG00000235108 ENSG00000235115 ENSG00000235120 ENSG00000235121 ENSG00000235128 ENSG00000235129 ENSG00000235151 ENSG00000235159 ENSG00000235166 ENSG00000235174 ENSG00000235181 ENSG00000235186 ENSG00000235189 ENSG00000235214 ENSG00000235224 ENSG00000235232 ENSG00000235237
ENSG00000235238 ENSG00000235267 ENSG00000235280 ENSG00000235286 ENSG00000235290 ENSG00000235297 ENSG00000235298 ENSG00000235316 ENSG00000235319 ENSG00000235325 ENSG00000235338 ENSG00000235339 ENSG00000235347 ENSG00000235354 ENSG00000235366 ENSG00000235369 ENSG00000235371 ENSG00000235410 ENSG00000235411 ENSG00000235415 ENSG00000235420 ENSG00000235424 ENSG00000235438 ENSG00000235449 ENSG00000235469
ENSG00000235486 ENSG00000235489 ENSG00000235491 ENSG00000235494 ENSG00000235497 ENSG00000235501 ENSG00000235510 ENSG00000235513 ENSG00000235522 ENSG00000235525 ENSG00000235537 ENSG00000235549 ENSG00000235550 ENSG00000235554 ENSG00000235579 ENSG00000235581 ENSG00000235586 ENSG00000235616 ENSG00000235619 ENSG00000235628 ENSG00000235635 ENSG00000235645 ENSG00000235647 ENSG00000235663 ENSG00000235665
ENSG00000235674 ENSG00000235685 ENSG00000235689 ENSG00000235734 ENSG00000235743 ENSG00000235746 ENSG00000235748 ENSG00000235763 ENSG00000235775 ENSG00000235785 ENSG00000235786 ENSG00000235790 ENSG00000235808 ENSG00000235811 ENSG00000235816 ENSG00000235818 ENSG00000235822 ENSG00000235848 ENSG00000235888 ENSG00000235901 ENSG00000235908 ENSG00000235910 ENSG00000235911 ENSG00000235912 ENSG00000235924
ENSG00000235929 ENSG00000235937 ENSG00000235943 ENSG00000235944 ENSG00000235945 ENSG00000235957 ENSG00000235964 ENSG00000235967 ENSG00000235968 ENSG00000235988 ENSG00000235994 ENSG00000235997 ENSG00000236008 ENSG00000236015 ENSG00000236017 ENSG00000236018 ENSG00000236021 ENSG00000236035 ENSG00000236053 ENSG00000236056 ENSG00000236065 ENSG00000236085 ENSG00000236090 ENSG00000236094 ENSG00000236121
ENSG00000236124 ENSG00000236136 ENSG00000236153 ENSG00000236164 ENSG00000236168 ENSG00000236180 ENSG00000236182 ENSG00000236200 ENSG00000236208 ENSG00000236216 ENSG00000236229 ENSG00000236248 ENSG00000236255 ENSG00000236257 ENSG00000236262 ENSG00000236269 ENSG00000236274 ENSG00000236278 ENSG00000236281 ENSG00000236307 ENSG00000236318 ENSG00000236323 ENSG00000236327 ENSG00000236333 ENSG00000236343
ENSG00000236347 ENSG00000236349 ENSG00000236352 ENSG00000236355 ENSG00000236360 ENSG00000236386 ENSG00000236394 ENSG00000236405 ENSG00000236408 ENSG00000236409 ENSG00000236437 ENSG00000236440 ENSG00000236445 ENSG00000236456 ENSG00000236474 ENSG00000236476 ENSG00000236478 ENSG00000236480 ENSG00000236493 ENSG00000236514 ENSG00000236519 ENSG00000236527 ENSG00000236535 ENSG00000236540 ENSG00000236542
ENSG00000236549 ENSG00000236555 ENSG00000236567 ENSG00000236580 ENSG00000236583 ENSG00000236591 ENSG00000236596 ENSG00000236616 ENSG00000236617 ENSG00000236636 ENSG00000236658 ENSG00000236677 ENSG00000236698 ENSG00000236703 ENSG00000236710 ENSG00000236712 ENSG00000236713 ENSG00000236741 ENSG00000236751 ENSG00000236770 ENSG00000236773 ENSG00000236777 ENSG00000236790 ENSG00000236797 ENSG00000236807
ENSG00000236813 ENSG00000236814 ENSG00000236816 ENSG00000236818 ENSG00000236822 ENSG00000236848 ENSG00000236860 ENSG00000236867 ENSG00000236869 ENSG00000236877 ENSG00000236888 ENSG00000236894 ENSG00000236900 ENSG00000236907 ENSG00000236908 ENSG00000236930 ENSG00000236932 ENSG00000236939 ENSG00000236940 ENSG00000236953 ENSG00000236957 ENSG00000236960 ENSG00000236963 ENSG00000236972 ENSG00000237001
ENSG00000237004 ENSG00000237008 ENSG00000237017 ENSG00000237021 ENSG00000237025 ENSG00000237026 ENSG00000237042 ENSG00000237053 ENSG00000237054 ENSG00000237073 ENSG00000237082 ENSG00000237092 ENSG00000237099 ENSG00000237118 ENSG00000237121 ENSG00000237126 ENSG00000237130 ENSG00000237137 ENSG00000237138 ENSG00000237139 ENSG00000237158 ENSG00000237169 ENSG00000237170 ENSG00000237173 ENSG00000237193
ENSG00000237200 ENSG00000237206 ENSG00000237211 ENSG00000237212 ENSG00000237249 ENSG00000237251 ENSG00000237263 ENSG00000237264 ENSG00000237265 ENSG00000237268 ENSG00000237276 ENSG00000237298 ENSG00000237301 ENSG00000237323 ENSG00000237329 ENSG00000237331 ENSG00000237336 ENSG00000237352 ENSG00000237358 ENSG00000237361 ENSG00000237363 ENSG00000237373 ENSG00000237379 ENSG00000237389 ENSG00000237398
ENSG00000237415 ENSG00000237423 ENSG00000237436 ENSG00000237438 ENSG00000237439 ENSG00000237451 ENSG00000237453 ENSG00000237456 ENSG00000237493 ENSG00000237499 ENSG00000237517 ENSG00000237525 ENSG00000237528 ENSG00000237529 ENSG00000237530 ENSG00000237540 ENSG00000237553 ENSG00000237555 ENSG00000237567 ENSG00000237580 ENSG00000237585 ENSG00000237590 ENSG00000237601 ENSG00000237609 ENSG00000237617
ENSG00000237620 ENSG00000237637 ENSG00000237642 ENSG00000237643 ENSG00000237645 ENSG00000237662 ENSG00000237663 ENSG00000237685 ENSG00000237704 ENSG00000237716 ENSG00000237719 ENSG00000237722 ENSG00000237740 ENSG00000237746 ENSG00000237749 ENSG00000237753 ENSG00000237775 ENSG00000237784 ENSG00000237786 ENSG00000237797 ENSG00000237804 ENSG00000237806 ENSG00000237810 ENSG00000237835 ENSG00000237836
ENSG00000237854 ENSG00000237863 ENSG00000237864 ENSG00000237868 ENSG00000237876 ENSG00000237877 ENSG00000237879 ENSG00000237887 ENSG00000237920 ENSG00000237922 ENSG00000237929 ENSG00000237931 ENSG00000237936 ENSG00000237938 ENSG00000237945 ENSG00000237947 ENSG00000237953 ENSG00000237955 ENSG00000237977 ENSG00000237978 ENSG00000237980 ENSG00000237990 ENSG00000238018 ENSG00000238021 ENSG00000238041
ENSG00000238042 ENSG00000238045 ENSG00000238048 ENSG00000238049 ENSG00000238055 ENSG00000238058 ENSG00000238061 ENSG00000238063 ENSG00000238076 ENSG00000238081 ENSG00000238085 ENSG00000238108 ENSG00000238123 ENSG00000238132 ENSG00000238137 ENSG00000238138 ENSG00000238141 ENSG00000238143 ENSG00000238150 ENSG00000238153 ENSG00000238164 ENSG00000238166 ENSG00000238168 ENSG00000238173 ENSG00000238189
ENSG00000238199 ENSG00000238215 ENSG00000238220 ENSG00000238221 ENSG00000238223 ENSG00000238224 ENSG00000238225 ENSG00000238250 ENSG00000238259 ENSG00000238266 ENSG00000238275 ENSG00000238278 ENSG00000238279 ENSG00000238285 ENSG00000238286 ENSG00000238287 ENSG00000238290 ENSG00000238344 ENSG00000238755 ENSG00000238837 ENSG00000239207 ENSG00000239227 ENSG00000239254 ENSG00000239265 ENSG00000239280
ENSG00000239293 ENSG00000239323 ENSG00000239332 ENSG00000239351 ENSG00000239392 ENSG00000239405 ENSG00000239408 ENSG00000239432 ENSG00000239443 ENSG00000239445 ENSG00000239465 ENSG00000239500 ENSG00000239510 ENSG00000239517 ENSG00000239523 ENSG00000239524 ENSG00000239539 ENSG00000239552 ENSG00000239559 ENSG00000239600 ENSG00000239602 ENSG00000239607 ENSG00000239614 ENSG00000239622 ENSG00000239641
ENSG00000239659 ENSG00000239670 ENSG00000239706 ENSG00000239736 ENSG00000239783 ENSG00000239793 ENSG00000239804 ENSG00000239828 ENSG00000239831 ENSG00000239881 ENSG00000239899 ENSG00000239911 ENSG00000239912 ENSG00000239919 ENSG00000239924 ENSG00000239941 ENSG00000239944 ENSG00000239969 ENSG00000239985 ENSG00000239995 ENSG00000240002 ENSG00000240006 ENSG00000240050 ENSG00000240063 ENSG00000240108
ENSG00000240132 ENSG00000240180 ENSG00000240197 ENSG00000240216 ENSG00000240244 ENSG00000240246 ENSG00000240328 ENSG00000240338 ENSG00000240359 ENSG00000240375 ENSG00000240416 ENSG00000240427 ENSG00000240429 ENSG00000240454 ENSG00000240463 ENSG00000240471 ENSG00000240524 ENSG00000240535 ENSG00000240652 ENSG00000240666 ENSG00000240673 ENSG00000240759 ENSG00000240766 ENSG00000240777 ENSG00000240790
ENSG00000240869 ENSG00000240875 ENSG00000240914 ENSG00000240919 ENSG00000240960 ENSG00000240970 ENSG00000240992 ENSG00000241026 ENSG00000241043 ENSG00000241069 ENSG00000241073 ENSG00000241095 ENSG00000241112 ENSG00000241146 ENSG00000241211 ENSG00000241228 ENSG00000241257 ENSG00000241286 ENSG00000241318 ENSG00000241334 ENSG00000241353 ENSG00000241358 ENSG00000241367 ENSG00000241383 ENSG00000241385
ENSG00000241397 ENSG00000241411 ENSG00000241416 ENSG00000241434 ENSG00000241438 ENSG00000241464 ENSG00000241473 ENSG00000241526 ENSG00000241529 ENSG00000241532 ENSG00000241592 ENSG00000241636 ENSG00000241651 ENSG00000241661 ENSG00000241673 ENSG00000241690 ENSG00000241695 ENSG00000241721 ENSG00000241723 ENSG00000241738 ENSG00000241754 ENSG00000241777 ENSG00000241879 ENSG00000241907 ENSG00000241913
ENSG00000241947 ENSG00000241950 ENSG00000241975 ENSG00000241985 ENSG00000241990 ENSG00000241991 ENSG00000242041 ENSG00000242068 ENSG00000242073 ENSG00000242097 ENSG00000242136 ENSG00000242142 ENSG00000242147 ENSG00000242154 ENSG00000242156 ENSG00000242162 ENSG00000242180 ENSG00000242195 ENSG00000242198 ENSG00000242242 ENSG00000242244 ENSG00000242262 ENSG00000242267 ENSG00000242272 ENSG00000242293
ENSG00000242307 ENSG00000242308 ENSG00000242314 ENSG00000242326 ENSG00000242337 ENSG00000242358 ENSG00000242387 ENSG00000242411 ENSG00000242440 ENSG00000242444 ENSG00000242488 ENSG00000242507 ENSG00000242520 ENSG00000242531 ENSG00000242552 ENSG00000242598 ENSG00000242602 ENSG00000242640 ENSG00000242683 ENSG00000242686 ENSG00000242687 ENSG00000242735 ENSG00000242736 ENSG00000242737 ENSG00000242759
ENSG00000242770 ENSG00000242771 ENSG00000242797 ENSG00000242814 ENSG00000242816 ENSG00000242828 ENSG00000242925 ENSG00000242953 ENSG00000242960 ENSG00000242992 ENSG00000243014 ENSG00000243022 ENSG00000243024 ENSG00000243027 ENSG00000243044 ENSG00000243193 ENSG00000243225 ENSG00000243243 ENSG00000243251 ENSG00000243276 ENSG00000243280 ENSG00000243287 ENSG00000243295 ENSG00000243300 ENSG00000243304
ENSG00000243347 ENSG00000243349 ENSG00000243368 ENSG00000243402 ENSG00000243404 ENSG00000243423 ENSG00000243440 ENSG00000243491 ENSG00000243494 ENSG00000243495 ENSG00000243501 ENSG00000243514 ENSG00000243538 ENSG00000243635 ENSG00000243664 ENSG00000243675 ENSG00000243679 ENSG00000243680 ENSG00000243686 ENSG00000243705 ENSG00000243721 ENSG00000243766 ENSG00000243802 ENSG00000243810 ENSG00000243828
ENSG00000243832 ENSG00000243864 ENSG00000243877 ENSG00000243915 ENSG00000243925 ENSG00000243930 ENSG00000243974 ENSG00000243995 ENSG00000244009 ENSG00000244036 ENSG00000244039 ENSG00000244060 ENSG00000244061 ENSG00000244062 ENSG00000244065 ENSG00000244076 ENSG00000244142 ENSG00000244153 ENSG00000244171 ENSG00000244193 ENSG00000244199 ENSG00000244239 ENSG00000244245 ENSG00000244286 ENSG00000244300
ENSG00000244301 ENSG00000244331 ENSG00000244346 ENSG00000244361 ENSG00000244422 ENSG00000244479 ENSG00000244490 ENSG00000244513 ENSG00000244541 ENSG00000244556 ENSG00000244559 ENSG00000244560 ENSG00000244573 ENSG00000244619 ENSG00000244627 ENSG00000244641 ENSG00000244642 ENSG00000244649 ENSG00000244653 ENSG00000244657 ENSG00000244668 ENSG00000244676 ENSG00000244753 ENSG00000244879 ENSG00000245059
ENSG00000245112 ENSG00000245261 ENSG00000245281 ENSG00000245322 ENSG00000245330 ENSG00000245385 ENSG00000245468 ENSG00000245526 ENSG00000245552 ENSG00000245662 ENSG00000245694 ENSG00000245750 ENSG00000245768 ENSG00000245904 ENSG00000245910 ENSG00000245958 ENSG00000245970 ENSG00000246095 ENSG00000246100 ENSG00000246203 ENSG00000246250 ENSG00000246263 ENSG00000246283 ENSG00000246323 ENSG00000246334
ENSG00000246448 ENSG00000246560 ENSG00000246627 ENSG00000246877 ENSG00000246889 ENSG00000246898 ENSG00000246982 ENSG00000247134 ENSG00000247199 ENSG00000247311 ENSG00000247317 ENSG00000247324 ENSG00000247373 ENSG00000247570 ENSG00000247699 ENSG00000247735 ENSG00000247844 ENSG00000247872 ENSG00000247903 ENSG00000247993 ENSG00000248015 ENSG00000248019 ENSG00000248050 ENSG00000248092 ENSG00000248101
ENSG00000248117 ENSG00000248121 ENSG00000248126 ENSG00000248127 ENSG00000248138 ENSG00000248155 ENSG00000248159 ENSG00000248161 ENSG00000248184 ENSG00000248209 ENSG00000248215 ENSG00000248222 ENSG00000248227 ENSG00000248235 ENSG00000248238 ENSG00000248245 ENSG00000248275 ENSG00000248278 ENSG00000248283 ENSG00000248288 ENSG00000248295 ENSG00000248334 ENSG00000248336 ENSG00000248337 ENSG00000248340
ENSG00000248347 ENSG00000248350 ENSG00000248375 ENSG00000248394 ENSG00000248397 ENSG00000248415 ENSG00000248423 ENSG00000248444 ENSG00000248448 ENSG00000248452 ENSG00000248458 ENSG00000248459 ENSG00000248475 ENSG00000248480 ENSG00000248491 ENSG00000248503 ENSG00000248515 ENSG00000248517 ENSG00000248521 ENSG00000248537 ENSG00000248564 ENSG00000248577 ENSG00000248578 ENSG00000248585 ENSG00000248587
ENSG00000248590 ENSG00000248621 ENSG00000248626 ENSG00000248640 ENSG00000248641 ENSG00000248651 ENSG00000248652 ENSG00000248660 ENSG00000248668 ENSG00000248676 ENSG00000248682 ENSG00000248693 ENSG00000248696 ENSG00000248702 ENSG00000248711 ENSG00000248716 ENSG00000248725 ENSG00000248727 ENSG00000248745 ENSG00000248761 ENSG00000248764 ENSG00000248766 ENSG00000248767 ENSG00000248780 ENSG00000248794
ENSG00000248795 ENSG00000248796 ENSG00000248799 ENSG00000248807 ENSG00000248817 ENSG00000248821 ENSG00000248846 ENSG00000248854 ENSG00000248861 ENSG00000248867 ENSG00000248873 ENSG00000248878 ENSG00000248884 ENSG00000248903 ENSG00000248916 ENSG00000248924 ENSG00000248925 ENSG00000248929 ENSG00000248949 ENSG00000248955 ENSG00000248969 ENSG00000248986 ENSG00000248993 ENSG00000248996 ENSG00000248999
ENSG00000249006 ENSG00000249012 ENSG00000249013 ENSG00000249014 ENSG00000249017 ENSG00000249019 ENSG00000249020 ENSG00000249026 ENSG00000249028 ENSG00000249047 ENSG00000249051 ENSG00000249055 ENSG00000249056 ENSG00000249065 ENSG00000249068 ENSG00000249069 ENSG00000249079 ENSG00000249084 ENSG00000249085 ENSG00000249092 ENSG00000249096 ENSG00000249098 ENSG00000249116 ENSG00000249129 ENSG00000249141
ENSG00000249149 ENSG00000249175 ENSG00000249176 ENSG00000249189 ENSG00000249206 ENSG00000249207 ENSG00000249212 ENSG00000249215 ENSG00000249216 ENSG00000249237 ENSG00000249240 ENSG00000249245 ENSG00000249249 ENSG00000249255 ENSG00000249259 ENSG00000249262 ENSG00000249270 ENSG00000249283 ENSG00000249305 ENSG00000249307 ENSG00000249311 ENSG00000249320 ENSG00000249330 ENSG00000249332 ENSG00000249333
ENSG00000249334 ENSG00000249345 ENSG00000249352 ENSG00000249359 ENSG00000249360 ENSG00000249363 ENSG00000249372 ENSG00000249378 ENSG00000249400 ENSG00000249406 ENSG00000249407 ENSG00000249412 ENSG00000249421 ENSG00000249423 ENSG00000249460 ENSG00000249465 ENSG00000249494 ENSG00000249516 ENSG00000249519 ENSG00000249540 ENSG00000249551 ENSG00000249557 ENSG00000249565 ENSG00000249572 ENSG00000249590
ENSG00000249593 ENSG00000249599 ENSG00000249601 ENSG00000249606 ENSG00000249649 ENSG00000249650 ENSG00000249661 ENSG00000249669 ENSG00000249673 ENSG00000249679 ENSG00000249686 ENSG00000249735 ENSG00000249738 ENSG00000249740 ENSG00000249741 ENSG00000249743 ENSG00000249755 ENSG00000249764 ENSG00000249768 ENSG00000249772 ENSG00000249773 ENSG00000249774 ENSG00000249786 ENSG00000249790 ENSG00000249798
ENSG00000249819 ENSG00000249820 ENSG00000249829 ENSG00000249834 ENSG00000249846 ENSG00000249849 ENSG00000249881 ENSG00000249888 ENSG00000249898 ENSG00000249920 ENSG00000249924 ENSG00000249930 ENSG00000249942 ENSG00000249950 ENSG00000249955 ENSG00000249956 ENSG00000249960 ENSG00000249967 ENSG00000249973 ENSG00000249986 ENSG00000249996 ENSG00000250030 ENSG00000250031 ENSG00000250039 ENSG00000250049
ENSG00000250061 ENSG00000250080 ENSG00000250082 ENSG00000250091 ENSG00000250103 ENSG00000250105 ENSG00000250114 ENSG00000250115 ENSG00000250118 ENSG00000250129 ENSG00000250145 ENSG00000250147 ENSG00000250159 ENSG00000250191 ENSG00000250195 ENSG00000250202 ENSG00000250222 ENSG00000250238 ENSG00000250243 ENSG00000250244 ENSG00000250250 ENSG00000250253 ENSG00000250256 ENSG00000250258 ENSG00000250264
ENSG00000250272 ENSG00000250293 ENSG00000250299 ENSG00000250300 ENSG00000250304 ENSG00000250309 ENSG00000250315 ENSG00000250316 ENSG00000250319 ENSG00000250322 ENSG00000250325 ENSG00000250329 ENSG00000250330 ENSG00000250332 ENSG00000250339 ENSG00000250340 ENSG00000250341 ENSG00000250343 ENSG00000250344 ENSG00000250346 ENSG00000250347 ENSG00000250356 ENSG00000250357 ENSG00000250362 ENSG00000250387
ENSG00000250391 ENSG00000250393 ENSG00000250400 ENSG00000250407 ENSG00000250411 ENSG00000250417 ENSG00000250448 ENSG00000250474 ENSG00000250488 ENSG00000250496 ENSG00000250500 ENSG00000250508 ENSG00000250517 ENSG00000250519 ENSG00000250522 ENSG00000250536 ENSG00000250538 ENSG00000250546 ENSG00000250560 ENSG00000250562 ENSG00000250566 ENSG00000250568 ENSG00000250573 ENSG00000250574 ENSG00000250587
ENSG00000250592 ENSG00000250599 ENSG00000250600 ENSG00000250602 ENSG00000250603 ENSG00000250611 ENSG00000250613 ENSG00000250618 ENSG00000250620 ENSG00000250622 ENSG00000250629 ENSG00000250634 ENSG00000250636 ENSG00000250644 ENSG00000250646 ENSG00000250651 ENSG00000250654 ENSG00000250655 ENSG00000250666 ENSG00000250667 ENSG00000250677 ENSG00000250678 ENSG00000250684 ENSG00000250692 ENSG00000250698
ENSG00000250705 ENSG00000250711 ENSG00000250715 ENSG00000250725 ENSG00000250727 ENSG00000250728 ENSG00000250740 ENSG00000250756 ENSG00000250762 ENSG00000250767 ENSG00000250770 ENSG00000250771 ENSG00000250790 ENSG00000250815 ENSG00000250825 ENSG00000250826 ENSG00000250850 ENSG00000250853 ENSG00000250860 ENSG00000250869 ENSG00000250885 ENSG00000250890 ENSG00000250900 ENSG00000250910 ENSG00000250913
ENSG00000250914 ENSG00000250921 ENSG00000250923 ENSG00000250929 ENSG00000250933 ENSG00000250938 ENSG00000250942 ENSG00000250956 ENSG00000250961 ENSG00000250962 ENSG00000250966 ENSG00000250968 ENSG00000250971 ENSG00000250979 ENSG00000250984 ENSG00000251001 ENSG00000251003 ENSG00000251012 ENSG00000251015 ENSG00000251032 ENSG00000251066 ENSG00000251078 ENSG00000251079 ENSG00000251105 ENSG00000251112
ENSG00000251118 ENSG00000251123 ENSG00000251131 ENSG00000251135 ENSG00000251142 ENSG00000251151 ENSG00000251161 ENSG00000251184 ENSG00000251186 ENSG00000251187 ENSG00000251193 ENSG00000251195 ENSG00000251196 ENSG00000251203 ENSG00000251209 ENSG00000251215 ENSG00000251244 ENSG00000251249 ENSG00000251273 ENSG00000251279 ENSG00000251284 ENSG00000251296 ENSG00000251298 ENSG00000251301 ENSG00000251304
ENSG00000251309 ENSG00000251317 ENSG00000251322 ENSG00000251325 ENSG00000251326 ENSG00000251345 ENSG00000251348 ENSG00000251360 ENSG00000251366 ENSG00000251373 ENSG00000251374 ENSG00000251391 ENSG00000251396 ENSG00000251405 ENSG00000251411 ENSG00000251424 ENSG00000251427 ENSG00000251431 ENSG00000251435 ENSG00000251437 ENSG00000251445 ENSG00000251450 ENSG00000251452 ENSG00000251453 ENSG00000251455

Factor: GATA2 (GATA binding protein 2)
